Organism: Homo sapiens
Source: Orphanet rare diseases and associated genes

Associated genes (1):
- GLUL (glutamate-ammonia ligase): disease-causing germline mutation(s) (loss of function), PMID:16267323

Disease: Congenital brain dysgenesis due to glutamine synthetase deficiency
A rare neurometabolic disease characterized by neonatal onset of severe epileptic encephalopathy with brain malformations (including cerebral and cerebellar atrophy, white matter abnormalities, delayed gyration or complete agyria, and thin corpus callosum), generalized hypotonia, and lack of normal development. Additional features include facial dysmorphism and necrolytic erythema of the skin. Biochemical hallmarks are decreased levels of glutamine in body fluids and chronic hyperammonemia. Death may occur in the early post-natal period due to multiple organ failure.
Identifier: ORPHA:71278
Parent terms: is a Disorder of glutamine metabolism; is a Neurometabolic disease; is a Rare syndromic intellectual disability without multiple congenital anomalies/dysmorphic syndrome
